negative regulation of interleukin-17-mediated signaling pathway
Rattus norvegicus, Gene Ontology annotations

Any process that stops, prevents or reduces the frequency, rate or extent of interleukin-17-mediated signaling pathway.

Identifier: GO:1903882
Synonyms: down regulation of IL-17-mediated signaling pathway; down regulation of IL-17-mediated signalling pathway; down regulation of interleukin-17-mediated signaling pathway; down regulation of interleukin-17-mediated signalling pathway; down-regulation of IL-17-mediated signaling pathway; down-regulation of IL-17-mediated signalling pathway
Parent terms: is a negative regulation of cytokine-mediated signaling pathway; is a regulation of interleukin-17-mediated signaling pathway
Regulates: negatively regulates interleukin-17-mediated signaling pathway
Aspect: biological process
Evidence codes: IEA electronic annotation; ISO sequence orthology

Genes annotated directly (1):
- Usp25 (ubiquitin specific peptidase 25): involved in, IEA; ISO
